Organism: Homo sapiens
Source: GenCC gene-disease validity submissions

Genes (1):
- BLOC1S6 (biogenesis of lysosomal organelles complex 1 subunit 6): definitive (autosomal recessive, ClinGen) PMID:10610180 PMID:15102850; strong (autosomal recessive, Labcorp Genetics (formerly Invitae)) PMID:10610180 PMID:20301464; strong (autosomal recessive, G2P) PMID:21665000 PMID:22461475; strong (autosomal recessive, PanelApp Australia) PMID:10610180 PMID:22461475

Disease: Hermansky-Pudlak syndrome 9
Identifier: MONDO:0013606
